Organism: Homo sapiens
Source: Gene Ontology annotations
Aspect: biological process
Evidence codes: IEA electronic annotation

Genes annotated directly (1):
- SCN11A (sodium voltage-gated channel alpha subunit 11): involved in, IEA

GO term: small intestine smooth muscle contraction
A process in which force is generated within smooth muscle tissue, resulting in a change in muscle geometry in the intestine between the stomach and the large intestine.
Identifier: GO:1990770
Parent terms: is a smooth muscle contraction; part of intestine smooth muscle contraction
